Organism: Danio rerio
Source: FishEnrichr library GO Biological Process GeneRIF Predicted zscore
Set type: genes predicted for the term from their co-expression with genes already linked to it

Genes (77):
- grem2b (gremlin 2, DAN family BMP antagonist b)
- s1pr1 (sphingosine-1-phosphate receptor 1)
- pcdh18b (protocadherin 18b)
- fabp7a (fatty acid binding protein 7, brain, a)
- rock2a (rho-associated, coiled-coil containing protein kinase 2a)
- ybx1 (Y box binding protein 1)
- mmp2 (matrix metallopeptidase 2)
- mmp14a (matrix metallopeptidase 14a (membrane-inserted))
- rab11a (RAB11a, member RAS oncogene family)
- osr1 (odd-skipped related transcription factor 1)
- sox5 (SRY-box transcription factor 5)
- tnnt2a (troponin T type 2a (cardiac))
- nog2 (noggin 2)
- fermt2 (FERM domain containing kindlin 2)
- myh10 (myosin, heavy chain 10, non-muscle)
- trib3 (tribbles pseudokinase 3)
- wls (Wnt ligand secretion mediator)
- fzd7a (frizzled class receptor 7a)
- itga5 (integrin subunit alpha 5)
- hes1 (hes family bHLH transcription factor 1)
- sox9a (SRY-box transcription factor 9a)
- dlx5a (distal-less homeobox 5a)
- dlx2a (distal-less homeobox 2a)
- barx1 (BARX homeobox 1)
- ehd1b (EH domain containing 1b)
- cntn1b (contactin 1b)
- sptan1 (spectrin alpha, non-erythrocytic 1)
- klf6a (KLF transcription factor 6a)
- gpc4 (glypican 4)
- meis1b (Meis homeobox 1 b)
- efnb2b (ephrin B2b)
- s100b (S100 calcium binding protein, beta (neural))
- jam3b (junctional adhesion molecule 3b)
- dusp6 (dual specificity phosphatase 6)
- frem1a (Fras1 related extracellular matrix 1a)
- mmp14b (matrix metallopeptidase 14b (membrane-inserted))
- slc4a4a (solute carrier family 4 member 4a)
- dcaf7 (ddb1 and cul4 associated factor 7)
- mkxa (mohawk homeobox a)
- shhb (sonic hedgehog signaling molecule b)
- snap25a (synaptosome associated protein 25a)
- mlc1 (modulator of VRAC current 1)
- id1 (inhibitor of DNA binding 1, HLH protein)
- itga8 (integrin subunit alpha 8)
- ccdc136b (coiled-coil domain containing 136b)
- gsc (goosecoid)
- jdp2b (Jun dimerization protein 2b)
- yap1 (Yes1 associated transcriptional regulator)
- ror2 (receptor tyrosine kinase-like orphan receptor 2)
- zeb1b (zinc finger E-box binding homeobox 1b)
- slc1a2b (solute carrier family 1 member 2b)
- foxc1b (forkhead box C1b)
- msna (moesin a)
- selenon (selenoprotein N)
- ndrg4 (NDRG family member 4)
- stra6 (signaling receptor and transporter of retinol STRA6)
- boc (BOC cell adhesion associated, oncogene regulated)
- hey1 (hes related family bHLH transcription factor with YRPW motif 1)
- epha4a (eph receptor A4a)
- dlx1a (distal-less homeobox 1a)
- actn2b (actinin, alpha 2b)
- ednraa (endothelin receptor type Aa)
- cdh2 (cadherin 2, type 1, N-cadherin (neuronal))
- shox (shox homeobox)
- cyp26b1 (cytochrome P450 family 26 subfamily B member 1)
- fzd2 (frizzled class receptor 2)
- zbtb4 (zinc finger and BTB domain containing 4)
- cdon (cell adhesion associated, oncogene regulated)
- fgfr2 (fibroblast growth factor receptor 2)
- fli1 (Fli-1 proto-oncogene, ETS transcription factor)
- s1pr2 (sphingosine-1-phosphate receptor 2)
- mdka (midkine a)
- wnk1b (WNK lysine deficient protein kinase 1b)
- ltbp3 (latent transforming growth factor beta binding protein 3)
- gas6 (growth arrest specific 6)
- tpm4a (tropomyosin 4a)
- chd5 (chromodomain helicase DNA binding protein 5)

Set: regulation of protein complex stability (GO:0061635)
